Set: Echovirus E14 VP4
Species: Homo sapiens
Database: Enrichr library Virus-Host PPI P-HIPSTer 2020
Set type: human proteins that interact, or are predicted to interact, with a virus or viral protein
Resource: http://phipster.org/

Genes (17):
- ACTA1 (actin alpha 1, skeletal muscle)
- ACTB (actin beta)
- ATM (ATM serine/threonine kinase)
- B2M (beta-2-microglobulin)
- EIF2AK2 (eukaryotic translation initiation factor 2 alpha kinase 2)
- GRB2 (growth factor receptor bound protein 2)
- HLA-DMA (major histocompatibility complex, class II, DM alpha)
- LILRB1 (leukocyte immunoglobulin like receptor B1)
- NMT1 (N-myristoyltransferase 1)
- SQSTM1 (sequestosome 1)
- SRC (SRC proto-oncogene, non-receptor tyrosine kinase)
- STAT1 (signal transducer and activator of transcription 1)
- STAT3 (signal transducer and activator of transcription 3)
- SUMO1 (small ubiquitin like modifier 1)
- UBC (ubiquitin C)
- UBD (ubiquitin like modifier D)
- VCAM1 (vascular cell adhesion molecule 1)
